GO term: digestion
Species: Dictyostelium discoideum
Database: Gene Ontology annotations
Description: The whole of the physical, chemical, and biochemical processes carried out by multicellular organisms to break down ingested nutrients into components that may be easily absorbed and directed into metabolism.
Identifier: GO:0007586
Parent terms: is a multicellular organismal process
Aspect: biological process
Evidence codes: ISS sequence or structural similarity

Genes annotated directly (2):
- ddo-1 (D-amino-acid:oxygen oxidoreductase): involved in, ISS
- ddo-2 (D-amino-acid:oxygen oxidoreductase): involved in, ISS
